Organism: Mus musculus
Source: DoRothEA, low-confidence levels D and E
Confidence scale: A (highest, curated) to E (lowest, predicted from motifs or co-expression)

Confidence E, positive mode of regulation (658):
Cyp4f18, Trdmt1, Cnn1, Scube3, Mid1, Slco1a1, Hpcal1, Cage1, Errfi1, Ccn3, Tbc1d5, Col4a6, F13a1, Tle5, Riok1, Carns1, Rasl12, Scube1, Cxcl14, Alox12, Tfap4, Klf1, Slc51b, Sox13, Bmp2,
Deaf1, Pde3a, Plcb1, Htr4, Kcnq1, Focad, Or5p57, Lingo1, Cspg4, Sdcbp2, Sdha, Gprasp3, Wdr90, Eci3, Gdf15, Dennd5a, Fbxo25, Tas2r123, Zfp853, Npy1r, Oca2, Laptm4a, Dnah2, Sstr5, Adra2c,
Wnt4, Ybx3, Clstn1, Btbd3, Col14a1, Tmem176a, Lmcd1, Chd5, Slc67a1, Rerg, Zdhhc13, Lox, Hrh1, Alox15, Or51m1, Eif4g3, Or51v14, Frmd4a, Myoz1, Mcm8, Clmn, Smarca2, Decr2, Cd9, Ncs1,
Psd3, Slit3, Fblim1, Svip, Or51f1d, Dgkg, Cacnb2, Fbxl18, Gabra4, Gas7, Poln, Fn1, Ccdc3, Susd2, Sun1, Foxc2, Cep76, Myl9, Bmp4, Tas2r117, Thsd4, Itfg2, Notch3, Cpe, Dennd3,
E2f6, Slco1a6, Prnd, Or51v8, Ppp2r2b, Fcho1, Aldh3a1, Klf6, Tas2r109, Glp2r, Dcbld1, Sulf1, Acsm5, Csrp2, Igfbp7, Edn1, Rergl, Tex56, Piwil2, Foxc1, Agt, Pdk3, Ankrd34c, Ap5z1, Nr2c2,
Il5ra, Prnp, Pip4k2a, Atad3a, Dnajc16, Adap1, Sox12, Procr, Or4q3, Cfap45, Nthl1, Trpd52l3, Hapln1, Epb41l3, Ppp1r3c, Fbxl16, Mylk, Ndrg2, Flna, Lipi, Comp, Ncor1, Tinagl1, Prune2, Ntrk2,
Nfix, Mgp, Lrrc10b, D8Ertd738e, Gprc5b, Endod1, Eps8, Eif3b, C1qtnf7, Fam131c, Atp8b1, Col6a2, Rpl11, Klhl30, Crb3, Frk, Wnt5b, Prl, Efhd2, Gpr108, Zfx, Abat, Tas2r140, Serpinb6c, Fez1,
Map1b, Ap1s2, Get4, Csrp1, Trim16, Tas2r113, Gpr176, Lsm4, Ppfia2, Sh3kbp1, Sp8, Ralgapa2, Ctnna3, Glis3, Tekt1, Ndn, Slco1a4, Dio2, Susd5, Defb34, Actn1, Kcnj3, Sgca, Tnc, Cyp4a10,
Arhgap21, Dach1, Cald1, Tns1, Pdia5, Rnf31, Pi16, Tub, Ntf3, Phka2, B4galnt3, Slc47a1, Dact3, Pspc1, Tnrc18, Gnal, L3mbtl4, Pdgfrb, Spag6l, Adamts14, Cyp4x1, Bmx, Kazald1, Tubgcp5, Tmprss15,
Ston2, Ntrk3, Cthrc1, Jag1, Eef1e1, Tbc1d14, Mrps25, Lypla2, Tcf3, Ptger2, Fam20c, Nup98, Noc2l, Cacna1c, Ifne, Pdlim3, Aebp1, Frzb, Edil3, Acot7, Ephx3, Synj2, Tubb4a, Fkbp7, Slc26a10,
Serpinb6a, Mpdz, Kdm4c, Lpp, Napb, Snai2, Dlgap1, Arl8b, Map7d2, Prkar1b, Tnfsf14, Itpr1, Bgn, Tbx18, Pparg, Dhrs7c, Nipal3, Ovol2, Pcdh10, Spata6l, Slc7a2, Xk, Ramp1, Serpinb6b, Kdm5a,
A2m, Zfp536, Eps15l1, Kank1, Ankrd28, Itih3, Hacl1, Thrb, Wwp2, Gas2, Tgif1, Tas2r110, Prkcq, Fdft1, Asgr2, Lgr6, Ercc4, Or52j3, Tnfrsf1a, Serpinb6d, Tnk1, Tas2r129, Ldha, Kcnma1, Ano2,
Slc22a3, Mipep, Lbh, Nop14, Wscd1, Gzmc, Efhd1, Art5, Nup42, Hbb-y, Dgkb, Smad3, Plcl2, Ace2, C1qtnf1, Mcam, Msc, Tmem200a, Myo3a, Apoe, Kcnip4, Plgrkt, Hdac9, Defb22, Rpgrip1,
Tas2r136, Tas2r120, Pitpna, Btbd10, Thap7, Insr, Slc6a7, Hao1, Alg1, Myo1d, Jam3, Or10g3, Taf1b, Xrn2, Hrc, Plpp1, Lmod1, Pcyt1b, Gna12, Hs3st3a1, Fut8, Rfx3, Mppe1, Gli1, Itga3,
Cdyl, Tspan4, Il33, Palld, Gpc3, Hapln3, Gldn, Art1, Actc1, Fhl5, Specc1, Wtip, Elf4, Myocd, Stk35, Trim34b, Cpne9, Pld2, Slc6a17, Or11g1, Macrod2, Tnnt3, Zmym2, Tpm2, Atf7ip2,
Junb, Serpind1, Tas2r103, Sgcg, Mical2, Fam107b, Nphp4, Magi2, Myo5c, Unc5c, Fkbp8, Arhgef10l, Or52l1, Pigq, Rnf212b, Sec61a2, Ptprs, Ppfibp2, Cfd, Hba-a1, Serpinb6e, Or51f1, Trib3, Col15a1, Galnt15,
Postn, Slco1a5, Wdr35, Pla2g2a, Ext1, Smg1, Tnfaip8l3, Ldb2, Mmp28, Mfge8, Casq2, Pdlim7, Ecrg4, 2310022B05Rik, Mfap4, Cd320, Epn2, Ing4, Tmco4, Arhgap6, Aldh4a1, Scn3a, Swap70, Sec23b, Kiz,
Layn, Ednra, Brd4, 1500009L16Rik, Abhd4, Erc1, Rbpms2, Ndufa9, Tas2r125, Trib2, Zfp953, Lrrc47, Dnajb5, Prn, Tshz3, Atp10a, Tas2r116, Col18a1, Akap6, Jph2, Usp47, Gzmb, Defb15, Meis3, Rnf182,
Ghrl, Raf1, Cdh6, Haus7, Niban1, Rcc2, Rftn1, Fam221a, Otulin, Or10g3b, Zfp595, Bmal1, Piga, Dnajc18, Net1, Alkal2, Fam50b, Igsf6, Slc16a11, Sox5, Col4a2, Irag1, Foxs1, Stac2, Ptgdr2,
Ak5, Sod3, Trp73, Frmpd4, Plekhg5, Trpa1, Nucb2, Hrh2, Zfp738, Cdh18, B4galnt1, Glyr1, Nudt18, Eln, Pdxdc1, Nsfl1c, Bclaf3, Prss23, Prdm16, Ltbp2, Tbx2, Ttc39b, Smoc2, Hspb7, Or5p80,
H2aj, Ptpn3, Miip, Sall1, Pgf, Pcna, Peli2, Ggt5, Zbtb14, Stum, Cyp4a30b, Aoc3, Sh3yl1, Apoo, Trio, Klrg1, Rbak, Abr, Abhd3, Rgs7bp, Ift88, Gpcpd1, Kcnab1, Myo15a, Eif2ak1,
Htr1b, Tnp2, Rad51ap2, Tspan8, Zfp213, Mrpl36, Nrl, Dhrs3, Asb2, P2rx1, Nav2, Epha3, Cmtm5, Cdc50b, Bmp5, Grik3, Rgs5, Itga8, Pls3, Fgd5, Emilin1, Pdcd1lg2, Spon1, Ap3d1, Or51e2,
Dpysl3, Vps35l, Acan, Tmem9b, Twsg1, Stam, Hs6st3, Hsh2d, Cacna1a, Adgra3, Crim1, Myh11, Enho, Elac2, Il17b, Pdgfa, Sycp2l, Mrc2, Zswim4, Or10a4, Cyp2r1, Trabd2b, Esam, Rps6, Antxr1,
Ninj2, Myoz3, Cyp4a31, Pear1, Npnt, Ppef1, Adi1, Acox3, Tango2, Ltbp1, Cav3, Sytl2, Itga7, Ajuba, Acsm2, Nr1d2, Or52i2, Hba-a2, Nap1l3, Ank, Wdr37, Trim34a, Rps6ka3, Mtus1, Itga6,
Uhrf2, Ptch1, Rtbdn, Cdh13, Dazap1, Tagln, Speg, Prrx2, Ica1, Rrad, Dnah5, Ldb3, Actg2, Ubxn10, Kcnmb1, Med15, Hey2, Tmem119, Bnc2, Rcan2, Ccn2, Ptgis, Tekt3, C1qtnf2, Fam181b,
Kcna5, Zfp457, Nxph1, Spsb3, Acta2, Adra1d, Abcc9, Synpo2, Dkk3, Ubr4, Des, Mprip, Dnmt1, Eci2, Adgrl3, Cyp4a32, Pln, Tnpo2, Inhba, Sh2d4a, Tas2r115, Tmem240, Cltrn, Tnrc6a, Rln1,
Csdc2, Rin2, Mc2r, Or51f1e, Mink1, Lamc3, Asgr1, Fmod

Transcription factor: Foxl1 (forkhead box L1)
